Organism: Homo sapiens
Source: miEAA, MNDR precursor

microRNAs (2):
- hsa-mir-20a
- hsa-mir-34a

microRNA set: Carcinoma gallbladder
